Organism: Macaca mulatta
Source: Gene Ontology annotations
Aspect: biological process
Evidence codes: IBA biological aspect of ancestor; IEA electronic annotation

Genes annotated directly (3):
- NAPA (NSF attachment protein alpha): involved in, IBA
- NAPB (NSF attachment protein beta): involved in, IBA
- NSF (N-ethylmaleimide sensitive factor, vesicle fusing ATPase): involved in, IEA

GO term: SNARE complex disassembly
The disaggregation of the SNARE protein complex into its constituent components. The SNARE complex is a protein complex involved in membrane fusion; a stable ternary complex consisting of a four-helix bundle, usually formed from one R-SNARE and three Q-SNAREs with an ionic layer sandwiched between hydrophobic layers.
Identifier: GO:0035494
Parent terms: is a protein-containing complex disassembly; part of vesicle-mediated transport
